Organism: Mus musculus
Source: MSigDB 2026.2.Mm, Mammalian Phenotype Ontology

Members (8):
- Cebpd (CCAAT/enhancer binding protein delta)
- Dll1 (delta like canonical Notch ligand 1)
- Hnf1a (HNF1 homeobox A)
- Mocos (molybdenum cofactor sulfurase)
- Mocs2 (molybdenum cofactor synthesis 2)
- Oit3 (oncoprotein induced transcript 3)
- Pitx3 (paired-like homeodomain transcription factor 3)
- Xdh (xanthine dehydrogenase)

Gene list: MP_DECREASED_BLOOD_URIC_ACID_LEVEL
reduced concentration in the blood of the final oxidation product of purine catabolism in humans and primates, but which in rodents and most other mammals is normally is further oxidized by uricase to allantoin that is excreted in the urine
Exact source: MP:0008822
